Gene set: Recurrent infections
Species: Homo sapiens
Database: Enrichr library DisGeNET
Set type: genes associated with a disease
Resource: https://www.disgenet.org

Genes (67):
ADNP, ALG13, ANTXR2, BCL10, C1QA, C1QB, C1QC, C5, CACNA1C, CARD11, CAVIN1, CEBPE, CRIPT, CSF3R, DEAF1, DGCR2, DGCR6, DGCR8, DHCR7, DNAJC21, EFL1, ERCC2, ESS2, EXTL3, FADD,
HBB, HELLS, HLA-DQB1, HLA-DRB1, IKBKG, INSR, IRF8, ITK, KDM6A, KMT2D, LIG4, LYST, MANBA, MC2R, MED13L, MGME1, NAA10, NPHS1, NSUN2, OFD1, ORAI1, PLCG2, PRKCD, PRPS1, RAP1A,
RAP1B, RNF113A, RPL10, SBDS, SERAC1, SIN3A, SLC35A2, SLC46A1, SMARCAL1, SMARCE1, SPINK5, SRP54, TBX1, TF, TRAC, UROC1, WIPF1
